Organism: Homo sapiens
Source: Enrichr library PhenGenI Association 2021
Set type: genes mapped to variants associated with a trait
Resource: https://www.ncbi.nlm.nih.gov/gap/phegeni

Genes (13):
LCLAT1, OR6F1, TESC, RPS15AP34, CAPN13, MCM3, C5, ESRRG, IL1R1, FLJ45079, MIR4316, RNU6-21P, OR13G1

Gene set: Carcinoma, Squamous Cell Of Head And Neck
